Organism: Mus musculus
Source: Alliance of Genome Resources disease annotations
Evidence codes: IEA electronic annotation; TAS traceable author statement

Associated genes (14):
- Blk (Blk proto-oncogene, Src family tyrosine kinase): implicated via orthology, IEA based on src-2 (Cel)
- Fgr (FGR proto-oncogene, Src family tyrosine kinase): implicated via orthology, IEA based on src-2 (Cel)
- Foxi3 (forkhead box I3): implicated, TAS (Foxi3<em1Ybz>) PMID:37041148
- Frk (fyn-related kinase): implicated via orthology, IEA based on src-2 (Cel)
- Fyn (Fyn proto-oncogene, Src family tyrosine kinase): implicated via orthology, IEA based on src-1 (Cel), src-2 (Cel)
- Hck (Hck proto-oncogene, Src family tyrosine kinase): implicated via orthology, IEA based on src-2 (Cel)
- Hfm (hemifacial microsomia-associated locus): implicated, TAS (Hfm) PMID:7531669
- Lck (lck proto-oncogene, Src family tyrosine kinase): implicated via orthology, IEA based on src-2 (Cel)
- Lyn (Lyn proto-oncogene, Src family tyrosine kinase): implicated via orthology, IEA based on src-2 (Cel)
- Ptk6 (PTK6 protein tyrosine kinase 6): implicated via orthology, IEA based on src-2 (Cel)
- Sf3b2 (splicing factor 3b, subunit 2): implicated via orthology, IEA based on SF3B2 (Hsa)
- Src (src proto-oncogene, non-receptor tyrosine kinase): implicated via orthology, IEA based on src-1 (Cel), src-2 (Cel)
- Yes1 (YES proto-oncogene 1, Src family tyrosine kinase): implicated via orthology, IEA based on src-1 (Cel), src-2 (Cel)
- Zic3 (zinc finger protein of the cerebellum 3): implicated, TAS (Zic3<tm1Jwb>) PMID:17127413

Disease: Goldenhar syndrome
A syndrome that is characterized by incomplete development of the ear, nose, soft palate, lip, and mandible. It is associated with anomalous development of the first branchial arch and second branchial arch.
Identifier: DOID:2907
Synonyms: CFM1; Craniofacial Microsomia; craniofacial microsomia 1; craniofacial microsomias; Facioauriculovertebral Dysplasia; facioauriculovertebral dysplasias
Parent terms: is a syndrome; is a Mandibulofacial Dysostosis
